GO term: propionate-CoA ligase activity
Species: Canis lupus familiaris
Database: Gene Ontology annotations
Description: Catalysis of the reaction: ATP + propanoate + CoA = AMP + diphosphate + propanoyl-CoA.
Identifier: GO:0050218
Parent terms: is a short-chain fatty acid-CoA ligase activity
Aspect: molecular function
Evidence codes: IEA electronic annotation

Genes annotated directly (3):
- ACSS2 (acyl-CoA synthetase short chain family member 2): enables, IEA
- ACSS1 (acyl-CoA synthetase short chain family member 1): enables, IEA
- ACSS3 (acyl-CoA synthetase short chain family member 3): enables, IEA
